Organism: Homo sapiens
Source: Gene Ontology annotations
Aspect: molecular function
Evidence codes: IEA electronic annotation

Genes annotated directly (2):
- PTGDR: enables, IEA
- PTGDR2: enables, IEA

GO term: prostaglandin J receptor activity
Combining with prostaglandin J (PGJ(2)), a metabolite of prostaglandin D (PGD(2)) to initiate a change in cell activity.
Identifier: GO:0001785
Synonyms: PGJ(2) receptor activity
Parent terms: is a prostaglandin receptor activity
